# vulgaris

Organism: Homo sapiens
Source: Harmonizome dataset GeneRIF Biological Term Annotations
Set type: biological term
Association: gene-biological term associations from literature-supported statements describing functions of genes
Measurement: association by literature curation

Genes (104):
IL10, C4B, MIR210, LYNX1, TAP1, CYSLTR2, IL12B, TGM5, CCL3, KIR2DS1, DST, SRC, AHR, ST18, HLA-DQB1, PKP1, CASP3, IL1A, NFE2L2, CDH13, TAP2, IRF1, TRAF3IP2, MTHFR, IRF4,
PDGFRA, HSD3B1, FLG, CHRNA6, NOTCH4, CAMP, BIRC5, STAT3, LAMP3, FOXP3, RIGI, C3, C4A, IL17F, HLA-B, NGF, TSPO, GRIN1, TNFAIP3, HMGB1, MAPKAPK2, MMP9, HLA-A, IL4R, VDR,
CCL4, CTLA4, TGFB1, BCL2, TLR2, IL17A, VEGFC, CFB, HLA-DQA1, PSIP1, NFKB1, TNFRSF1B, LCE3C, CAT, IL4, MAPK14, IL18, CHI3L1, LCE3B, HLA-DRB1, MSN, IL6, ATP2C1, PERP, CCL2,
DSC3, TNF, IL36RN, SLC6A4, IL22, STIP1, ACKR1, HLA-E, MUC4, DSG4, PKP3, POU5F1, CARD14, IRF2, KIR2DL5A, HLA-G, SLC12A8, NOTCH2, FASLG, MIF, HSD17B3, HLA-C, DSG3, CCR7, ABCA12,
CHRNB3, CD209, MAPK8, IL23A
